# phenothrin

Organism: Homo sapiens
Source: DSigDB
Evidence: text mining of abstracts

Genes named with it (1):
- PALLD (palladin, cytoskeletal associated protein): PMID 25102600, 22308710, 24659580, 20688849, 21575285
